Compound: PD185896
Species: Homo sapiens
Database: Probes & Drugs

Targets (16):
- GABRG2 (gamma-aminobutyric acid type A receptor subunit gamma2): biochemical pActivity 4.88
- GABRA5 (gamma-aminobutyric acid type A receptor subunit alpha5): biochemical pActivity 4.88
- GABRG3 (gamma-aminobutyric acid type A receptor subunit gamma3): biochemical pActivity 4.88
- GABRA3 (gamma-aminobutyric acid type A receptor subunit alpha3): biochemical pActivity 4.88
- GABRB3 (gamma-aminobutyric acid type A receptor subunit beta3): biochemical pActivity 4.88
- GABRQ (gamma-aminobutyric acid type A receptor subunit theta): biochemical pActivity 4.88
- GABRA4 (gamma-aminobutyric acid type A receptor subunit alpha4): biochemical pActivity 4.88
- GABRA2 (gamma-aminobutyric acid type A receptor subunit alpha2): biochemical pActivity 4.88
- GABRE (gamma-aminobutyric acid type A receptor subunit epsilon): biochemical pActivity 4.88
- GABRG1 (gamma-aminobutyric acid type A receptor subunit gamma1): biochemical pActivity 4.88
- GABRB2 (gamma-aminobutyric acid type A receptor subunit beta2): biochemical pActivity 4.88
- GABRB1 (gamma-aminobutyric acid type A receptor subunit beta1): biochemical pActivity 4.88
- GABRA6 (gamma-aminobutyric acid type A receptor subunit alpha6): biochemical pActivity 4.88
- GABRP (gamma-aminobutyric acid type A receptor subunit pi): biochemical pActivity 4.88
- GABRD (gamma-aminobutyric acid type A receptor subunit delta): biochemical pActivity 4.88
- GABRA1 (gamma-aminobutyric acid type A receptor subunit alpha1): biochemical pActivity 4.88
